regulation of ion transmembrane transport
Homo sapiens, Harmonizome dataset GO Biological Process Annotations 2015

Any process that modulates the frequency, rate or extent of the directed movement of ions from one side of a membrane to the other. (Gene Ontology, GO_0034765)

Link: http://amigo.geneontology.org/amigo/term/GO:0034765
Set type: biological process

Genes (316):
KCNMA1, JPH1, SCN11A, KCNK17, AKAP9, KCNG1, CLIC4, KCNJ1, CACNA1C, PDGFB, SLC31A2, SCN4A, SLC9A1, KCNH4, DPP10, KCNB1, CXCL12, NOS1, ATP1A2, TRIM27, TPCN2, KCNJ5, GCG, HCN1, PRKACA,
FGF12, IKBKB, RIPK1, KCNK2, DAPK1, YWHAE, WNK3, CLIC2, TESC, KCNU1, GSTM2, RASGRF2, CATSPER4, PLA2G6, KCNC3, THBS1, RELN, CACNA1F, MEF2C, SCN9A, CASQ2, KCNS3, KCNB2, KCNG3, KCNC2,
CACNG5, NLGN1, KCNK12, KCNA5, KCNK9, KCNA3, JPH4, ANK2, JPH3, AKT1, GRIN1, DPP6, TRDN, TRPV2, TMEM37, PLCG2, WNK2, CACNA1E, FXYD4, ADRA2A, CABP1, ANK3, ANO9, STC1, KCNIP2,
UCN, KCNS1, CACNA1I, SEMG1, CACNA1G, WWP2, CFTR, YWHAH, KCNH5, CLIC1, KEL, CACNB2, SLC30A1, KCNK6, RANGRF, SCN2A, CACNA2D2, GLRX, CACNA2D1, KCNAB2, CHP1, CACNG3, PDGFRB, KCNIP1, DLG1,
NETO2, PDE4B, KCNC4, CRBN, GJA5, CACNG7, STK39, CLIC3, KCNE4, ATP1B3, KCNK1, LGALS3, SRI, TCAF1, GRM6, DRD3, PTK2B, KCNJ6, DRD2, NEDD4L, KCNJ13, KCNH1, STOM, SNTA1, CAB39,
KCNJ14, PTPN3, CACNG2, OPRM1, S100A1, FHL1, SPINK1, KCNK4, HAP1, TRPV3, CRACR2A, SCN8A, RASGRF1, ADRB1, NLGN3, SLN, ACSL6, AHCYL1, KCNA2, CRH, KCNA1, KCNG4, KCNK16, CACNA1S, CACNG1,
GJA1, HTT, KCNK13, DLG4, SLC34A1, KCNIP3, CACNG4, CATSPER3, SCN5A, OXSR1, SCN4B, FXYD7, CLIC6, ASIC2, FXYD5, KCNK7, NOS1AP, PDE4D, KCNE1, CATSPER1, ATP1B1, KCNJ3, SHANK3, HCN3, KCNG2,
KCNJ2, KCNAB1, KCNH3, KCNF1, CNIH2, EDN3, SCN2B, CASK, GALR2, MYO5A, KCNK3, NPPA, DRD4, KCNA10, CAMK2D, MINK1, PLN, CACNA2D3, SCN10A, PDZK1, GPD1L, RYR2, CNIH3, RNF207, FXYD3,
AKT2, CCL2, CAV3, NALCN, MAPK8IP2, CLIC5, KCNQ3, NKX2-5, KCNE2, KCNQ2, KCNK5, CAV1, JPH2, SCN3B, CACNB4, KCNH7, FKBP1A, PRNP, AKAP6, PPIF, ACTN4, JSRP1, CACNA2D4, KCNJ11, HCN2,
CTNNB1, AHNAK, GNB5, ATP2B4, TLR9, KCNK10, NOX1, PRKCE, DMD, CACNB3, KCND3, BPIFA1, EGF, KCNA6, HRC, KCNJ10, CACNA1B, KCNIP4, PIK3C2A, CATSPER2, CCL3, CALHM1, KCNH8, STIM1, KCNV1,
KCNJ15, TRPM5, SCN1A, COMMD1, MMP9, ATP1B2, KCNJ16, SCN1B, KCNH2, KCNRG, CYBB, CTSS, KCNA7, FXYD2, KCNJ8, NEDD4, STIM2, KCNV2, CRHBP, CACNA1D, HCN4, ACTN2, KCNN2, KCNJ4, NHERF1,
CACNB1, KCNQ1, SHANK1, HVCN1, KCNA4, KCNK15, GSTO1, KCNH6, CACNG8, FKBP1B, TRPC6, IRS2, KCND2, KCNQ5, KCNS2, SCN7A, KCNQ4, KCNC1, KCNE5, CACNA1A, PPARGC1A, UTRN, CRHR1, EPO, CACNG6,
KCND1, KCNAB3, KCNJ12, KCNE3, ZP3, FXYD1, KCNJ9, SCN3A, GSG1L, NLGN2, GAL, CACNA1H, TPCN1, HOMER1, PKD2, TCAF2
